# Metastatic castration-resistant prostate cancer

Organism: Homo sapiens
Source: DisGeNET, all sources
Class: Neoplastic Process

Score 0.1 to 0.3 (9):
- PARP1 (poly(ADP-ribose) polymerase 1)
- KLK3 (kallikrein related peptidase 3)
- AR (androgen receptor)
- CYP17A1 (cytochrome P450 family 17 subfamily A member 1)
- FOLH1 (folate hydrolase 1)
- PLAG1 (PLAG1 zinc finger)
- PROS1 (protein S)
- NPEPPS (aminopeptidase puromycin sensitive)
- PSAT1 (phosphoserine aminotransferase 1)

Score below 0.1, mostly text-mined (131):
- COL11A2 (collagen type XI alpha 2 chain)
- TP53 (tumor protein p53)
- BRCA1 (BRCA1 DNA repair associated)
- BRCA2 (BRCA2 DNA repair associated)
- ERG (ETS transcription factor ERG)
- PIK3CA (phosphatidylinositol-4,5-bisphosphate 3-kinase catalytic subunit alpha)
- PIK3CB (phosphatidylinositol-4,5-bisphosphate 3-kinase catalytic subunit beta)
- PIK3CD (phosphatidylinositol-4,5-bisphosphate 3-kinase catalytic subunit delta)
- PIK3CG (phosphatidylinositol-4,5-bisphosphate 3-kinase catalytic subunit gamma)
- PTEN (phosphatase and tensin homolog)
- AKT1 (AKT serine/threonine kinase 1)
- ATM (ATM serine/threonine kinase)
- ENO2 (enolase 2)
- CHGA (chromogranin A)
- MYC (MYC proto-oncogene, bHLH transcription factor)
- STEAP1 (STEAP family member 1)
- ACP3 (acid phosphatase 3)
- ALB (albumin)
- CLU (clusterin)
- CYP3A4 (cytochrome P450 family 3 subfamily A member 4)
- ETFA (electron transfer flavoprotein subunit alpha)
- HSD3B1 (hydroxy-delta-5-steroid dehydrogenase, 3 beta- and steroid delta-isomerase 1)
- MUC1 (mucin 1, cell surface associated)
- SST (somatostatin)
- TMPRSS2 (transmembrane serine protease 2)
- VEGFA (vascular endothelial growth factor A)
- CD274 (CD274 molecule)
- CDK12 (cyclin dependent kinase 12)
- DNER (delta/notch like EGF repeat containing)
- COMETT (cytosolic oncogenic antisense to MET transcript)
- TLE5 (TLE family member 5, transcriptional modulator)
- ALPP (alkaline phosphatase, placental)
- ATHS (atherosclerosis susceptibility (lipoprotein associated))
- BAAT (bile acid-CoA:amino acid N-acyltransferase)
- BCL2 (BCL2 apoptosis regulator)
- BGLAP (bone gamma-carboxyglutamate protein)
- BID (BH3 interacting domain death agonist)
- RUNX2 (RUNX family transcription factor 2)
- CDC20 (cell division cycle 20)
- CKS1B (CDC28 protein kinase regulatory subunit 1B)
- COX8A (cytochrome c oxidase subunit 8A)
- CPOX (coproporphyrinogen oxidase)
- CSF2 (colony stimulating factor 2)
- CSF3 (colony stimulating factor 3)
- SEPTIN1 (septin 1)
- EPHB2 (EPH receptor B2)
- ERCC1 (ERCC excision repair 1, endonuclease non-catalytic subunit)
- EZH2 (enhancer of zeste 2 polycomb repressive complex 2 subunit)
- FASN (fatty acid synthase)
- FN1 (fibronectin 1)
- GLI1 (GLI family zinc finger 1)
- GPT (glutamic--pyruvic transaminase)
- NR3C1 (nuclear receptor subfamily 3 group C member 1)
- GRPR (gastrin releasing peptide receptor)
- HIF1A (hypoxia inducible factor 1 subunit alpha)
- IL6 (interleukin 6)
- ITGA4 (integrin subunit alpha 4)
- LDHA (lactate dehydrogenase A)
- LGALS1 (galectin 1)
- LGALS4 (galectin 4)
- LMNA (lamin A/C)
- EPCAM (epithelial cell adhesion molecule)
- SMAD4 (SMAD family member 4)
- CD46 (CD46 molecule)
- MIP (major intrinsic protein of lens fiber)
- NKX3-1 (NK3 homeobox 1)
- POLR2A (RNA polymerase II subunit A)
- MAPK1 (mitogen-activated protein kinase 1)
- PSMA1 (proteasome 20S subunit alpha 1)
- PTPRC (protein tyrosine phosphatase receptor type C)
- RAC1 (Rac family small GTPase 1)
- REST (RE1 silencing transcription factor)
- SKP2 (S-phase kinase associated protein 2)
- SLC12A2 (solute carrier family 12 member 2)
- SLPI (secretory leukocyte peptidase inhibitor)
- SOX5 (SRY-box transcription factor 5)
- SPP1 (secreted phosphoprotein 1)
- CCT3 (chaperonin containing TCP1 subunit 3)
- SLC35A2 (solute carrier family 35 member A2)
- UGT1A (UDP glucuronosyltransferase family 1 member A complex locus)
- VDR (vitamin D receptor)
- XRCC1 (X-ray repair cross complementing 1)
- ZFP36 (ZFP36 zinc finger CCCH-type)
- HMGA2 (high mobility group AT-hook 2)
- AKR1C3 (aldo-keto reductase family 1 member C3)
- RIPK1 (receptor interacting serine/threonine kinase 1)
- TRIM24 (tripartite motif containing 24)
- NRP1 (neuropilin 1)
- HDAC3 (histone deacetylase 3)
- COX5A (cytochrome c oxidase subunit 5A)
- ONECUT2 (one cut homeobox 2)
- GDF15 (growth differentiation factor 15)
- HDAC9 (histone deacetylase 9)
- MED12 (mediator complex subunit 12)
- TUBB3 (tubulin beta 3 class III)
- HOXB13 (homeobox B13)
- POSTN (periostin)
- CCL27 (C-C motif chemokine ligand 27)
- FERMT2 (FERM domain containing kindlin 2)
- RIPK3 (receptor interacting serine/threonine kinase 3)
- PSIP1 (PC4 and SRSF1 interacting protein 1)
- ARSG (arylsulfatase G)
- MMRN1 (multimerin 1)
- ENDOD1 (endonuclease domain containing 1)
- CRTC1 (CREB regulated transcription coactivator 1)
- NCAPH (non-SMC condensin I complex subunit H)
- BRD4 (bromodomain containing 4)
- ATRNL1 (attractin like 1)
- PDLIM3 (PDZ and LIM domain 3)
- KCNIP3 (potassium voltage-gated channel interacting protein 3)
- PIMREG (PICALM interacting mitotic regulator)
- TET2 (tet methylcytosine dioxygenase 2)
- NAT10 (N-acetyltransferase 10)
- IMPACT (impact RWD domain protein)
- CIP2A (cellular inhibitor of PP2A)
- ASRGL1 (asparaginase and isoaspartyl peptidase 1)
- SLC44A4 (solute carrier family 44 member 4)
- SPRTN (SprT-like N-terminal domain)
- HAVCR2 (hepatitis A virus cellular receptor 2)
- MED12L (mediator complex subunit 12L)
- CKS1BP7 (CDC28 protein kinase regulatory subunit 1B pseudogene 7)
- MALAT1 (metastasis associated lung adenocarcinoma transcript 1)
- MIR21 (microRNA 21)
- MIR210 (microRNA 210)
- MIR23B (microRNA 23b)
- MIR345 (microRNA 345)
- MIR451A (microRNA 451a)
- MSH4 (mutS homolog 4)
- LINC-ROR (long independently transcribed non-coding RNA, regulator of reprogramming)
- SCHLAP1 (SWI/SNF complex antagonist associated with prostate cancer 1)
- LOC110013312

UMLS: C4721208
